NEK5 (NIMA related kinase 5)
Homo sapiens, KEA3, ARCHS4.coexp library

Content: genes co-expressed with the kinase across public RNA-seq samples

Co-expressed genes (300):
ABCC9, ABHD1, ACBD7, ACOT11, ADAMTS4, ADAMTSL3, ADGRD2, AFMID, AGBL2, AGO3, AK7, ANKUB1, AP4S1, ARMC10, ARMC3, ASB3, ATP1A4, BCAS4, BNIP3P37, BTBD7P1, BTBD9, C2CD3, C5AR2, CA5A, CACNA1A,
CATIP, CATSPERG, CCDC122, CCDC125, CCDC146, CCDC17, CCDC170, CCDC190, CCDC30, CCNB3P1, CDHR3, CDHR4, CDKL5, CEACAM22P, CEP43, CFAP100, CFAP157, CFAP221, CFAP263, CFAP43, CFAP52, CFAP54, CFAP65, CFAP69, CFAP70,
CFAP74, CFAP91, CFAP92, CHST12, CHST6, CHST9, CIBAR2, CIMAP3, CLN5, CLXN, CMC2, CNKSR3, CNR2, COL28A1, CRPPA, CYB5R5, CYP27C1, CYSLTR1, DAND5, DAPK2, DCDC1, DISP2, DLEC1, DNAAF1, DNAH10,
DNAH12, DNAH2, DNAH3, DNAH5, DNAH6, DNAH7, DNAH9, DNAI1, DNAI4, DNAL1, DZANK1, EBPL, ECT2L, EFCAB11, EFCAB12, EFCAB6, EFHB, EFHC1, ELOCP33, F2RL3, FAM153CP, FAM216B, FAM221A, FAM227A, FAM228B,
FBXO48, FHAD1, FRMPD1, FUT2, GABPB2, GATD1, GDPGP1, GEMIN6, GK5, GNRHR2, GOSR1, GTF2IRD2, HAP1, HCAR1, HELB, HEMK1, HERC2P5, HERC2P8, HINFP, HNRNPA1P54, HYDIN, IDO2, IFT22, IHO1, INTU,
IZUMO2, KCTD19, KIAA2012, KIF6, KIR3DX1, KLHL33, KPNA5, L2HGDH, LDLRAD1, LINC02210, LRRC36, LRRC57, LRRC71, LRRC74B, LRTOMT, LYPD5, MANSC1, MAP3K19, MARVELD3, MCF2L2, METTL21A, METTL2B, MGAT4C, MIPOL1, MOGAT3,
MORN3, MPLKIP, MPV17L, MRPS17P1, MTND4P30, MYCBPAP, MYLK3, NAALADL2, NDUFV3, NEK10, NMNAT1, NPFFR1, NPHP1, NUGGC, NWD1, ODAD1, ODF2L, OLA1P2, OLA1P3, OPA3, OPHN1, OPRD1, OR7D2, OR7E94P, ORC4,
ORC6, P2RX5-TAX1BP3, PCDHA4, PCDHB1, PCDHGA6, PDE4C, PDZD7, PEX26, PGBD4, PKD1L2, PLA2G4C, PLPP2, PPIL6, PPP5D1P, PRR19, PSPN, RABL2B, RASGRP3, RBM22P2, RDH13, RILPL1, RNFT2, RPS6KA5, RPS6P20, RSPH1,
RSPH10B, RSPH10B2, RSPH3, SAXO2, SCAND2P, SENP7, SH2D3A, SHISA9, SHOX, SLC14A2, SLC27A5, SLC28A2, SLC35A3, SLC35E3, SLC36A2, SLC9A4, SMAD2, SNTN, SPACA6, SPAG17, SPATA17, SPATA6L, SPC25, SPEF2, SPINK9,
SPIRE2, SPRYD4, STK33, STMND1, STPG1, SULT1C2, TAF8, TBC1D8B, TCEANC2, TCF23, TCTN1, TCTN2, TEKT1, TIPE1, TLCD2, TMEM192, TMEM212, TMEM213, TMEM231, TMEM266, TMEM67, TMPRSS11BNL, TOGARAM2, TRIM72, TRIM73,
TSLIG3C, TSPAN10, TSPAN19, TSSC2, TTC7B, TTLL9, UBXN10, USHBP1, USP8, VWA3A, VWA3B, WDPCP, WTIP, XKR9, XPNPEP3, ZBBX, ZBTB25, ZBTB8A, ZBTB8B, ZDHHC24, ZKSCAN3, ZNF26, ZNF273, ZNF283, ZNF320,
ZNF382, ZNF383, ZNF385C, ZNF396, ZNF431, ZNF440, ZNF445, ZNF506, ZNF527, ZNF554, ZNF556, ZNF665, ZNF674, ZNF70, ZNF713, ZNF716, ZNF726, ZNF766, ZNF774, ZNF785, ZNF793, ZNF8, ZNF843, ZNF850, ZNF891
